Disease: disseminated intravascular coagulation
Species: Danio rerio
Database: Alliance of Genome Resources disease annotations
Description: A disorder characterized by procoagulant substances entering the general circulation causing a systemic thrombotic process. The activation of the clotting mechanism may arise from any of a number of disorders. A majority of the patients manifest skin lesions, sometimes leading to PURPURA FULMINANS.
Identifier: DOID:11247
Synonyms: Consumption Coagulopathies; Consumption Coagulopathy; defibrination syndrome; DIC; diffuse or disseminated intravascular coagulation
Parent terms: is a blood coagulation disease; is a hemorrhagic disease; is a thrombophilia
Child terms with annotated genes: DIC in newborn (2)
Evidence codes: IEA electronic annotation; TAS traceable author statement

Associated genes (16):
- adamts13 (ADAM metallopeptidase with thrombospondin type 1 motif, 13): marker via orthology, IEA based on ADAMTS13 (Hsa)
- f13a1a.1 (coagulation factor XIII A chain a, tandem duplicate 1): implicated via orthology, IEA based on F13A1 (Hsa)
- f13a1b (coagulation factor XIII A chain b): implicated via orthology, IEA based on F13A1 (Hsa)
- f2 (coagulation factor II, thrombin): marker via orthology, IEA based on F2 (Hsa)
- f3a (coagulation factor III, tissue factor a): implicated via orthology, IEA based on F3 (Hsa) | marker via orthology, IEA based on F3 (Hsa), F3 (Rno)
- f3b (coagulation factor III, tissue factor b): implicated via orthology, IEA based on F3 (Hsa)
- il10 (interleukin 10): marker via orthology, IEA based on IL10 (Hsa)
- il6 (interleukin 6 (interferon, beta 2)): marker via orthology, IEA based on IL6 (Hsa), Il6 (Rno); IEA based on IL6 (Hsa) | implicated via orthology, IEA based on Il6 (Rno)
- plat (plasminogen activator, tissue): marker via orthology, IEA based on PLAT (Hsa)
- proca (protein C (inactivator of coagulation factors Va and VIIIa), a): marker via orthology, IEA based on PROC (Hsa)
- serpinc1 (serpin peptidase inhibitor, clade C (antithrombin), member 1): implicated via orthology, IEA based on SERPINC1 (Hsa) | implicated, TAS (mi4018) PMID:24782510
- serpine1 (serpin peptidase inhibitor, clade E (nexin, plasminogen activator inhibitor type 1), member 1): marker via orthology, IEA based on Serpine1 (Rno)
- tfpia (tissue factor pathway inhibitor a): implicated via orthology, IEA based on TFPI (Hsa)
- thbd (thrombomodulin): implicated via orthology, IEA based on THBD (Hsa)
- tnfa (tumor necrosis factor a (TNF superfamily, member 2)): marker via orthology, IEA based on TNF (Hsa)
- tnfb (tumor necrosis factor b (TNF superfamily, member 2)): marker via orthology, IEA based on TNF (Hsa)
